Organism: Mus musculus
Source: Gene Ontology annotations
Aspect: biological process
Evidence codes: ISO sequence orthology

Genes annotated directly (2):
- Arg1 (arginase, liver): involved in, ISO
- Arg2 (arginase type II): involved in, ISO

Further genes annotated to more specific terms (1):
- Agt (angiotensinogen)

GO term: regulation of L-arginine import across plasma membrane
Any process that modulates the frequency, rate or extent of L-arginine import across plasma membrane.
Identifier: GO:1905541
Synonyms: regulation of L-arginine import into cell
Parent terms: is a regulation of amino acid import across plasma membrane; is a regulation of organic acid transport
Regulates: regulates L-arginine import across plasma membrane
Child terms with annotated genes: positive regulation of L-arginine import across plasma membrane (1)
